sphingosine kinase activity
Xenopus tropicalis, Gene Ontology annotations

Catalysis of the reaction: a sphingoid base + ATP = a sphingoid 1-phosphate + ADP + H+.

Identifier: GO:0008481
Parent terms: is a lipid kinase activity; is a phosphotransferase activity, alcohol group as acceptor
Aspect: molecular function
Evidence codes: IBA biological aspect of ancestor; IEA electronic annotation

Genes annotated directly (2):
- sphk2 (sphingosine kinase 2): enables, IEA; IBA
- sphk1 (sphingosine kinase 1): enables, IEA; IBA
